Organism: Mus musculus
Source: MSigDB 2026.2.Mm, Mammalian Phenotype Ontology

Members (59):
- Lsm14b (LSM family member 14B)
- Aqp4 (aquaporin 4)
- Il33 (interleukin 33)
- Npc1 (NPC intracellular cholesterol transporter 1)
- Pgr (progesterone receptor)
- Agpat1 (1-acylglycerol-3-phosphate O-acyltransferase 1)
- Tm9sf5 (transmembrane 9 superfamily member 5)
- Zp3 (zona pellucida glycoprotein 3)
- Agt (angiotensinogen)
- Nhlh2 (nescient helix loop helix 2)
- Sh2b1 (SH2B adaptor protein 1)
- Fkbp4 (FK506 binding protein 4)
- Pabpc1l (poly(A) binding protein, cytoplasmic 1-like)
- Edn2 (endothelin 2)
- Mst1r (macrophage stimulating 1 receptor (c-met-related tyrosine kinase))
- Nos3 (nitric oxide synthase 3, endothelial cell)
- Rspo2 (R-spondin 2)
- Zp2 (zona pellucida glycoprotein 2)
- Nos1 (nitric oxide synthase 1, neuronal)
- Adamts1 (ADAM metallopeptidase with thrombospondin type 1 motif 1)
- Ahr (aryl-hydrocarbon receptor)
- Pappa (pregnancy-associated plasma protein A)
- Crybb2 (crystallin, beta B2)
- Nr2c2 (nuclear receptor subfamily 2, group C, member 2)
- Fancl (Fanconi anemia, complementation group L)
- Mfsd12 (major facilitator superfamily domain containing 12)
- Esr1 (estrogen receptor 1 (alpha))
- Ptger2 (prostaglandin E receptor 2 (subtype EP2))
- Nrip1 (nuclear receptor interacting protein 1)
- Lipc (lipase C, hepatic type)
- Prlr (prolactin receptor)
- Rnf111 (ring finger protein 111)
- Gja1 (gap junction protein, alpha 1)
- Cebpb (CCAAT/enhancer binding protein beta)
- Oas1d (2'-5' oligoadenylate synthetase 1D)
- Prkaa1 (protein kinase, AMP-activated, alpha 1 catalytic subunit)
- Wt1 (WT1 transcription factor)
- Olfm1 (olfactomedin 1)
- Tmco1 (transmembrane and coiled-coil domains 1)
- Bmi1 (Bmi1 proto-oncogene, polycomb ring finger)
- Arhgdia (Rho GDP dissociation inhibitor alpha)
- Gata4 (GATA binding protein 4)
- Tshr (thyroid stimulating hormone receptor)
- Hr (Hr, lysine demethylase and nuclear receptor corepressor)
- Gas2 (growth arrest specific 2)
- Cftr (CF transmembrane conductance regulator)
- Tnfaip6 (tumor necrosis factor alpha induced protein 6)
- Nr5a1 (nuclear receptor subfamily 5, group A, member 1)
- Ncoa3 (nuclear receptor coactivator 3)
- Ptx3 (pentraxin related gene)
- Esr2 (estrogen receptor 2 (beta))
- Pde4d (phosphodiesterase 4D, cAMP specific)
- Bmp15 (bone morphogenetic protein 15)
- Cpeb3 (cytoplasmic polyadenylation element binding protein 3)
- Kdm3b (KDM3B lysine (K)-specific demethylase 3B)
- Ghr (growth hormone receptor)
- Efna5 (ephrin A5)
- Ptgs2 (prostaglandin-endoperoxide synthase 2)
- Csf1 (colony stimulating factor 1 (macrophage))

Gene set: MP_DECREASED_OVULATION_RATE
reduction in the frequency in which an ovum (or ova) is/are released from a rupturing ovarian follicle(s)
Exact source: MP:0003355
